Organism: Homo sapiens
Source: Enrichr library Rare Diseases AutoRIF Gene Lists
Set type: genes associated with a disease
Resource: https://amp.pharm.mssm.edu/geneshot/

Genes (26):
RASGRF1 CTSH CRYBA2 PITX3 CRABP1 IREB2 EGF ACD APCS CRYAA TGFB2 SLC9D1 TGFB1 BAX PTGS2 APC CAD POLE ABO ATR PAX6 COIL CRYGB EGFR CCN2
CRYGA

Set: Anterior polar cataract 2
